Organism: Arabidopsis thaliana
Source: Gene Ontology annotations
Aspect: molecular function
Evidence codes: IEA electronic annotation

Genes annotated directly (1):
- AT2G35040 (AICARFT/IMPCHase bienzyme family protein): enables, IEA

GO term: phosphoribosylaminoimidazolecarboxamide formyltransferase activity
Catalysis of the reaction: 10-formyltetrahydrofolate + 5'-phosphoribosyl-5-amino-4-imidazolecarboxamide = tetrahydrofolate + 5'-phosphoribosyl-5-formamido-4-imidazolecarboxamide.
Identifier: GO:0004643
Parent terms: is a hydroxymethyl-, formyl- and related transferase activity
